# 7BS small molecule methyltransferases

Organism: Homo sapiens
Source: HGNC gene groups

Members (18):
AS3MT ASMT ASMTL CARNMT1 COMT COMTD1 COQ3 COQ5 GAMT GNMT HNMT INMT NNMT PNMT TMT1A TMT1B TOMT TPMT

Identifier: HGNC group 2063
Parent terms: subgroup of Seven-beta-strand methyltransferase motif containing
